Organism: Homo sapiens
Source: Harmonizome dataset Pathway Commons Protein-Protein Interactions
Set type: interacting protein
Association: protein-protein associations from low-throughput or high-throughput protein-protein interaction data
Measurement: association by data aggregation

Genes (2055):
KRT81 H2AJ TSLIG3A ARNT RANBP1 AIFM1 TRAP1 NUDT16L1 UTP14A CAND1 MAP3K8 IPO7 CUL5 MAMDC2 PRKAG1 TRA2B TAGLN2 PUM3 PDLIM5 PRPF39 RCC2 STAT1 IVNS1ABP PPP2R5C PSMC2
MEMO1 TUBG1 KEAP1 MRPL48 SRSF1 CBX3 FLG2 FASN NACA HDAC2 CNOT1 MTREX TPR SLC27A2 HNRNPL DNAJC11 PHGDH TFB2M CDK1 ME2 FLCN POLR2E LAS1L WDR62 ASAH1
GSTO1 CPSF1 MAP7D1 ATP5F1B MRPS2 KCNAB1 MDN1 KRT10 QKI SERPINH1 OGT EIF6 FLNA HSD17B4 MATR3 CNBP SNRPF PRMT5 CDK13 TGM1 GTF3C1 PHB1 RAB21 PCM1 PYM1
SAR1A DGKH TMEM160 GARS1 LAGE3 RBM17 BMS1 PSMA3 SART3 RPS28 TTC1 COASY ACTA2 FNIP1 THOC2 SND1 MRPS34 RPL5 BCKDHA MRPS15 SEC23A YAE1 DYNC1I2 LGALS7B RPS7
ARHGEF1 TAF1 RPA2 CALM1 GOLGB1 PNN LIN7A CBR3 MCM7 EPRS1 H2BC14 PSMB6 CORO1C PPP4C H2BC21 SMCHD1 NFKB2 DHRS7B ATP5F1A SRP14 MAGT1 AGFG1 LSM7 SF3B2 ARF6
RPLP2 PPP6R3 DYNC1H1 GSK3B BZW2 CSNK1A1L MAPRE1 RPL7A MARK4 RPS27L SNRPC ABCF1 GYG1 GMPS ANKRD17 USP11 MRPS18B EPB41L5 PTCH2 NAA10 KRT6A SNU13 TUBB CNN3 PDPK1
COPG2 RFC1 DNAJC9 UNC80 TUBB4A FEN1 YTHDC2 XPOT H1-4 GRWD1 POF1B DSC2 KDELR2 LSM3 YBX3 MAGOHB SEPTIN9 USP34 DARS1 TRIM45 TRA2A UBE2O PSMD1 SMARCC1 CYP4Z2P
GLRX3 YARS1 SLC25A33 VIM SNRPA1 CAP1 GANAB UTP18 PIGK LIG3 CTCF STIP1 CACYBP ACTA1 STRBP MRPS5 SSR4 H2AC13 TNPO1 HSPE1 ANXA4 DSC1 DHX9 ACTN1 EIF3L
STRAP EXOSC4 TARS2 PTRH2 CTNNA1 PSMD9 GRB2 MYH1 USP15 TLN1 EIF4G2 PPM1A DYNC1I1 BCL2L2-PABPN1 FUBP1 RGS3 BRIX1 EIF2AK2 KRT19 POTEF GPATCH4 IMMT HARS2 CSTA FXR1
ADAMTSL4 MRPS26 S100A9 RPL19 PPP1CB CLIC2 SNRPG RPL26 NEK9 MTHFD1L ADRM1 SF3A1 HNRNPA3 POLR1A DGKG TNPO3 RPS2 COMT NAP1L1 ITGB1 KPNA2 KRT1 RFT1 SNRNP200 AHSA1
CHLSN FASTKD2 ITGB3BP HLA-B USP7 DAZAP1 PYCR3 NDUFAF4 LYPLA1 EXOSC6 RPTN MRPS28 SLC39A7 CTPS1 POP1 NEK1 KTN1 FXR2 PCNA ESF1 SACM1L IDI1 CRKL TMEM33 KRT3
ACTB BCAS2 TMPO NUP155 HNRNPAB CD81 TJP1 GTPBP10 IGF2BP3 RBM39 SPINDOC TRIP12 CEPT1 CTSD SARS1 MYO18A INA KCTD12 PXN SART1 TMED10 RPS27 TSN RPL18A DDX54
BLVRB S100A8 SERPINB2 POLR2I SAFB YLPM1 CDIPT SRRT PTK2B MCM2 RPN1 DDX24 KIDINS220 DBR1 ECPAS PKN2 TMED1 SF3B3 AAK1 XRCC6 FSCN1 IARS1 EFTUD2 TXN YBEY
RPL12 NCCRP1 MRPS17 DAD1 ACLY ERCC4 H2AC14 MSH6 MAP7 GABARAPL2 RAB10 OSGEP CCT5 DDX3X BYSL ATP6V1B2 TBL2 ILK HIP1 CALCOCO2 IL7R PDHB MYL4 TMED2 H3-3A
FAM151B HSP90AA1 PSMB5 RPL17 BAG4 HSPD1 LRRC47 MAPK14 GRSF1 IPO4 H2AC12 KRR1 RBM28 NDUFS1 PRP4K KCTD3 RPS13 CPSF6 MAPKAPK2 PSMD4 FAR1 MYBBP1A SNW1 DYNC1LI2 MACROD1
TNPO2 SF3B4 CKB HSP90AA2P NFKBIB CAVIN3 POLD1 MICU2 MCCC1 PRMT1 ACSM3 SUPT4H1 ARHGAP32 PPL CTNND1 FLNB CYB5B NUDT21 VCAM1 SEC23B TTBK2 NBR1 HIP1R ZNF510 DDX5
VAT1 DICER1 ILF2 RAC1 ATP5PO STK3 MTA1 DDX28 NOP2 RPL23A EIF2AK4 SERPINB4 DDX56 HSP90AB2P EIF4G3 LTV1 COA6 HNRNPU MELK SMURF2 SAFB2 LSM14A RPL15 DDX50 PRKACA
HNRNPCL1 MACF1 H1-2 SNRPD1 NOA1 DDRGK1 U2SURP HNRNPUL1 EEF2 ESD TOMM22 PCBD1 AKR1C1 SSBP1 CPNE8 MRPL19 SKIC8 CTTN INPPL1 SKA1 CALD1 PPP3CB CKAP5 MAP1A MAGOH
PEBP1 SERPINB13 NAA15 SLC25A22 PES1 TMED9 PRPS2 ATP5MF H2BC15 GUCY2F EIF4B TAF15 KRT8 BAX KRT5 RPL11 NOP10 GTF2B SRSF5 HNRNPC STOML2 SLC25A5 C3 NKTR CBS
SNRPD2 SEPTIN7 MAPK8 AURKB GDI2 AGBL1 EIF2S1 RBM7 RBBP4 NOC3L PPP1CA ACIN1 LANCL1 NEDD8 MLEC SEC61B RPS3A UPF1 APOBEC3B TIA1 GALK1 RAB11A LETM1 EWSR1 HSPA7
PICALM ERLIN2 HNRNPH1 PIN1 SAG ALDH2 SRPK1 TRMT61A GSTK1 CALML5 SAR1B XAB2 PPIE RBM4B PSMC6 GMPPA CORO1B DDX21 DDX1 ALDOA NQO2 VDAC1 HDLBP MTHFD1 EEF1A1P5
COX4I1 SRSF2 ATP5F1D ARHGAP21 SFXN1 FKBP4 CHCHD3 HSPA4 TOMM70 RPS16 MARS1 TIMM13 H2AC4 RPS6KA3 GNB4 COPA H1-5 LRPPRC RRP12 CNP MRPL17 MICU1 LAMP1 RPL3L DNAH3
POLR2B ENO2 PFN1 GNL2 RBMXL2 QARS RPLP0 ALDH1B1 ILF3 H2AC6 BAG6 HNRNPH2 SRM CAPZA2 EIF3D IRGQ FDFT1 IGSF8 G3BP1 HEATR1 CASC3 AHCY HSPA4L DNAJC10 HACD3
PPIA MPHOSPH10 DNAJB11 EIF2S3 MTA2 ZNF326 RPL34 KANK2 SREK1 MTPN RPS14 ARFGEF2 MRTO4 SKIC3 SRRM2 DNAJA1 WWOX DHX36 TOP2A VSIG8 RFC5 POLD3 TUBB2B EEF1B2 GAK
CDK2AP1 STXBP3 SIPA1 RPS23 FUS RAB11B UBR5 UBTF DNAJB1 DIS3 GRPEL1 EIF3E PPIL1 CTSH STAT3 SLC25A3 TNIP2 HSPA9 GATAD2A TCOF1 TUBB6 PRDX2 MAT2A PSMD11 H2BC9
STON2 IMP3 RAB3GAP2 PRPF8 PSMA6 LEO1 LETM2 CLIC1 DHX15 RPL27A MYL6 GNB3 PEF1 USP10 ALDH3A2 TECR STT3A TNIK MCM5 SDHB POLR1F PSMB4 HSPA8 PYCR1 EPB41
LZTR1 NDUFA5 DCUN1D1 SRPK2 RANGAP1 GMDS GAPDH SLC25A13 PPP2R1B RPS25 PRKDC MPO GOLGA2 UQCRB H3-4 CSNK1A1 RELB SLC4A5 FIP1L1 LUC7L3 PIK3R2 DDR1 ZFP91 MAIP1 SUGP2
ATP9A SDAD1 PAK1IP1 SNRNP27 SEC24B AIMP1 MAP1B WWP1 AKR7A2 PABPC4 ATAD3B ECH1 SSR1 RBM15B PRRC2C PFKFB3 RNMT POFUT2 NOP58 PLOD3 EIF2A RPS12 DYNC2H1 NELFE RPL36A
SLTM RRS1 H1-10 NUCLEOLIN CDC42 TCERG1 CTSA EXOSC9 TSLIG3B PLEC MYO1B KYAT3 C18orf32 SF1 COPB2 KRT13 PHB2 LMAN1 FAF1 DHX30 HNRNPM MPP1 TRIM11 KRT35 NQO1
HMGB2 RASSF5 S100A11 SRSF10 TUBA4A RBM8A PAN2 SRSF9 DHX16 NUMA1 SUMO2 TMC1 REL RBM10 SYNJ2BP RAB15 S100A7 SLC25A1 NEDD4 MRPL13 HNRNPA1 RPS17 KDM1A HARS1 EP400
PSMA2 SFPQ IDS HADHB PRKCA ARL8A MLLT11 EIF1AX MRPS23 TRMT6 GOLGA7 CSTB NUP188 PSMC5 ARPC3 TRMT112 UBE2S NIF3L1 RECQL4 GCDH PAFAH1B3 FTO EIF4G1 FAF2 HSP90B1
PELO DEK AK2 UFL1 SRSF12 GPRC5A SMN2 FTSJ3 SIK3 QPCT SEC11C CLTC VAPA FERMT3 MCCC2 PMVK CCT6A TARDBP CCDC47 WDR11 APOE PSMA5 RBBP6 MAGED1 DHRS2
RPL13A DNM2 BRD4 PPP2R5E SYNE1 CLTA PKP1 USP39 ATG7 H2BC26 KRT76 RASAL3 AKAP8 PCYOX1 PRKRA AURKA TNK2 PGAM2 AZI2 MRPL41 HIGD1A PGRMC1 STAT5B VARS1 MVP
AUP1 NOLC1 EIF5A2 ATAD3A PABPC1 NHP2 SNX3 SRP9 ARPC5L PPP2R2B POLDIP2 RRP1 TP53BP1 CAPN1 XPO1 ALDH9A1 HAT1 SLC25A11 RPS3 FAM186B TPM3 DNAH2 NUFIP2 F7 VCL
NECAP2 IRAK1 H2AZ2 MOGS SLC2A1 NTPCR POLR2C UBAP2L SRI TM9SF2 KPNB1 PTPN23 RPL26L1 STK4 LACTB MGME1 SCN1A POLRMT ZNF512B PSMB3 TBC1D15 ABCD3 SKP1 LYAR PAFAH1B2
CCT7 TNS2 H2AC25 SERBP1 BRI3BP RPL35 AZGP1 ANKFY1 ACOT13 CNN2 H2BC11 PSMA4 TNRC6B RECQL PSMD12 CPT1A SF3B1 TOP1 PI4KA RPS6KA1 EIF3I FYCO1 TUT4 EPDR1 F8
TIMM10 MKI67 GLA RBM14 ZNF346 POTEKP IKBKE EEF1A2 NUP205 HSD17B12 ZFR UBL5 MBNL1 RPS8 MYO6 BZW1 RAD21 PSD4 FBXO6 DLST VDAC2 MLF2 NOMO3 SON ANP32B
UBC YBX1 CCDC86 ARRB2 S100A16 PSPC1 KCNH2 MYL12A NXF1 CUL4A PSME3 IKBKB RAVER1 SMARCC2 PWP1 DDX42 TAB1 SCYL2 IGF2BP1 YWHAE NASP CARM1 ELOB RPS11 SRSF7
FANCD2 NPAS2 GLYR1 RPS29 BAG2 PPM1B FER VTA1 SLC25A19 PYGL TUBB1 RPL14 ATP5F1C CCT3 SMC1A RCN2 VPS13D ICAM1 AGO2 CAMKK2 RAB11FIP5 CAPNS1 SDCBP ACTG2 SCAF1
COPE TUBA1C SYMPK AARS1 KRT32 UQCRC2 SHOC2 HPRT1 STAT2 RBM34 RPA3 HNRNPK MRM1 TUBA1A CYB5R3 HMGA1 UTP3 ATP5PD SOX15 DBN1 PPP1R12A ERLIN1 LAMB2 LRBA ERP44
KRT75 WWP2 SMARCA5 RPL10L SMAP2 TTLL12 PPT1 SYNGR1 DCD ATP1A2 LARP4B XRN2 MRPS11 USP24 PSMA1 AP2A2 MYH10 ZC3H15 POLR1C COPS6 CPNE1 KRT33B HADHA DIMT1 UBB
SCAF11 GYS1 TIAL1 RAP2B RBM22 EPN1 SF3A3 NME1 RPS5 SNRPA DDX3Y PRPF6 CDK2 NDUFV2 POLR2H LUC7L2 NUP214 KRT24 YWHAH MRPS6 PDCD6IP SGO2 CBL HMGB3 UCK2
CUL3 RPL3 EZR TRIM21 SCO2 LGMN LRRC59 CDK7 GTF3C5 TANK ITGA4 VAMP3 BUB3 ZNF638 NFKB1 SNRNP40 DYNC1LI1 CCT4 EIF4H CPT2 IQCB1 CSNK2A2 AKAP1 RPL36AL DHX8
SLC37A4 HPSE EIF5B DOCK7 NDUFAF3 CAD PSMG1 SLC25A4 FBXL13 KRT2 DDA1 MDH2 APLP1 TEFM ARRB1 RPL13AP3 KIF3A MRPS9 NDUFA13 RPS21 ANXA2 PDAP1 KRT71 RAB5C RO60
DENND3 UBE2C MAP1LC3A RAB7A IRS4 RPL31 EXOSC5 ZMPSTE24 YES1 ATG4A M6PR DKC1 DPM1 H2AC1 PDHA1 PRKCZ MAGED2 ZC3HAV1 LMAN2 PDIA3 AP2A1 SEC61A1 ARG1 GTPBP4 MCM4
H1-0 GPC4 RPL27 HBA2 PCBP2 KRT7 NCOA5 PRKAG2 CUL2 LGALS3BP ADAR MRPS16 GIGYF1 SV2A GSN PRKCI CHMP2A MRPL18 TICAM2 SEC31A TRPV4 MYH14 GLUD1 RBM15 IFI16
ABHD12 SKA3 CAPZA1 EPS15L1 ACOT9 RPS26 DECR1 RNF2 HYOU1 DUT CCT8 ALYREF UNC45A TARS1 CKAP4 ZC3H11A BMP2K CSDE1 KRT9 RPL37 H3C2 CDK3 PRDX3 PABPC3 STMN1
SPTLC1 H2BC18 KRT17 ATXN2L FBL CHCHD2 CLPP STX4 STBD1 P4HB IQSEC1 NOP14 TSR2 NUDT1 MMS19 RHBDD2 IGHM FOXK1 HUWE1 PLRG1 H2BC5 FGFBP1 RBM3 EIF3H SDC3
CLPX RFC2 KBTBD6 SNRPB2 NUP88 PIP PSMD2 COPRS BEND5 AP3D1 CAMK2D TMOD3 NOP9 DMD ALDH18A1 COPB1 RAE1 MRPS7 HDAC6 TSR1 HNRNPDL GABARAPL1 MRPS22 PFN2 KRT15
MRE11 SSRP1 ARF5 NFKBIA EXOSC1 RRP1B MYCBP2 MPRIP KCNAB2 FUBP3 HSD17B10 STK38 CDSN AFG3L2 SAP18 RPSA MRPS27 MPG NAP1L4 CLIC5 ANK2 UBE2L3 ENO1 KRT27 HAX1
SLC7A5 CISD1 EIF5 TUBA1B ALDOC FAM162A DDX47 LLGL1 OLA1 SLC1A5 WDR26 TRAFD1 NONO SCAMP3 MBD3 COX6C SMARCB1 PTBP1 NAA38 SURF4 CIRBP SDF4 PRPF40A EIF4A1 FLII
TRIM28 DNAJC7 CSE1L DDX27 NDUFA8 TFG STOM TBC1D2B H2BC12L CAMK2G FAM91A1 SUMO1 UBA5 FLNC SPIN1 HNRNPA0 STK10 RPS24 LARP4 SMARCAL1 DDB1 CHCHD6 HSP90AB1 MOV10 HNRNPR
DCAF1 PPA1 SRSF3 NOM1 YWHAG NCOA7 BROX U2AF2 RDX PAIP2 NDUFS7 PSMD13 FGF2 MYC CMAS RPS6KA6 PSIP1 ANP32A BACH2 PSMC3 ZYX TRIM41 NSMAF UBE2M POLR2A
POLR1G CYP2C8 AGO1 SEPTIN2 KRT77 DSG4 MRPL9 GNL3 CSTF3 ATP5PF DDX17 RBM12 SMC3 MACROH2A1 RAB14 EEF1G PKM SRSF4 ZC3H14 RPS20 ARPC5 CCAR1 KRT82 MSH2 GTF3C3
VTN TNK1 NOP16 TUBB2A KARS1 ANXA1 GPC6 SEL1L ELAVL1 G6PD PIAS2 EEF1E1 ACOX1 TMX1 VCP DDOST ERH DHRS7 LIMA1 TGM3 BCAP31 HMGB1 ABCE1 DDX39A RAB6A
PKP3 RARS1 NFX1 PRPH SSB ATP2A2 TPI1 LONP1 SERTAD4 PSMD3 USP9X POTEE PPIH STXBP5 ROCK2 PCMT1 WDR18 MIDEAS RNF149 RCC1 FANCI HNRNPLL TFRC RANBP9 OSBPL8
IGF2R TFAM MYO1C GALE NIPSNAP2 PDXK SLIRP H2BC7 RPL8 PABPN1 AGK HSPB1 EPPK1 ACACB HSPA5 ESYT1 GNAI3 SEC24C VPS35 RTCB GEMIN4 STAU1 RSL1D1 GAR1 RAMAC
GTF3C4 CHP1 HNRNPA1L2 G3BP2 CHCHD1 CWC22 SUPT16H TUBA3C SPTBN1 NCAPD3 SLC25A6 GCN1 DDX23 PSMG2 TOMM34 NUP153 CIZ1 EIF4E LSM4 MAP3K11 ACAT1 RPL38 FAM120A DDX6 NUAK1
PUM1 GP1BB PSMC1 RPS6 RPL23 GID8 GNB2 ATP5PB SUPT5H TMED7 PTGFRN SPCS3 ARL2 TUBB4B GNB1 DIAPH1 ZRANB2 LSM6 EDC4 HNRNPD DAB2 ATP5MK YTHDC1 ATP5MG NDUFS3
SERPINB3 STUB1 IQGAP2 RPL35A HCFC2 TCEAL1 HSPH1 PELP1 NSUN2 TIMM23 IGF2BP2 TUBB3 PRKAA1 SKA2 CDC37 RNH1 CDC42EP1 HSPA1L PHF5A DDX20 GTF3C2 LSM2 IKBKG BOLA2 NPM1
NUDT16 HTATSF1 SGPL1 RFC4 HNRNPF MTFMT FYTTD1 ZNF787 FNTA CLNS1A NDUFA2 SCAP CDC40 SNRNP70 NKRF ASF1A CWC15 LDHB LYPLAL1 KIF2C HNRNPUL2 UBL4A C8orf33 NOP53 WBP2
CRNKL1 PDIA4 PSMD6 HM13 PLK1 H2BC17 MICOS13 MRPS31 GPI RPL21 NUDC CCT2 CUL4B FKBP8 RBBP7 KRT6C EIF3G TOP2B PPP1R10 UBE2NL RAP1B LBR EMD PC ASNS
RASSF1 PRSS1 SLC16A1 IQGAP1 CAPRIN1 SMC4 PUF60 HBZ EIF3B ETF1 RPS6KA4 LRRC15 TMEM205 RANBP2 SNAP23 SPTAN1 TTN ATXN10 H2AC20 MCM3 PIK3C2A DNAJA2 RBM26 HBG1 ACADM
PLA1A CMSS1 KRT6B PTPN11 H1-1 CYCS YTHDF2 MYL12B LUZP2 EIF3K NAT10 ZNG1F TP53 HK2 PNP PLS3 DLAT KRTCAP2 TBKBP1 DNMT1 H1-3 PGGT1B SLK LSM12 AAMP
MAP3K1 THBS1 IGHG2 SNRPB ACOT8 RELA SRSF11 SET VPS28 ITGAV THRAP3 CLTB HBG2 NUP210 KRT4 MRPS12 DSP PNPLA6 PIM1 EIF4EBP3 NCBP1 RPL37A PRKAB2 MTDH RPS15A
RPS9 LAMA5 ACO2 RPN2 DAP3 H2AC7 MAP1S RPL32 RPL24 CCDC124 HBE1 PSMC4 KRT14 EPB41L1 NOP56 MIF RCBTB1 RPL36 RPL7 SCRIB RACK1 TGM2 CAMK1D ARCN1 LGALS1
FAU ATG16L1 PRKCB MAP4 VAMP8 DLX4 ITSN2 ARHGEF4 PRH2 SAMHD1 PFDN2 MYH9 PTBP3 EMG1 TENM3 NAE1 RBM27 DHX57 LARP1 GEMIN5 DGKZ AP2S1 MRPL12 R3HCC1 PARP1
TK1 PNO1 RRBP1 TRIM25 PTGES3 SFN HSPA1B FLOT2 CPSF3 MARK2 ZW10 EXOSC3 SLC1A3 ARHGEF6 ROCK1 SDHA DDX18 DRG1 UQCRC1 ESYT2 PPP2CA TKT PDIA6 PDCD10 ULK3
PSMB2 TUBA8 WDR6 MTHFD2 SLC25A18 BCLAF1 CPSF2 VASP ZC3HAV1L RUVBL1 CPSF7 NIP7 NARS1 CLTCL1 HERC5 THOC6 ACTN4 EIF3CL COXFA4 SPCS1 ITGA5 CSN2 WDFY3 EIF3M PGRMC2
RPS18 LASP1 CDK4 AGL MCM6 HNRNPA2B1 RAN PCBP1 PUS1 EIF3C AIMP2 SPCS2 EBNA1BP2 PFKL APOBEC3C EIF2B4 CELF2 ACP1 IPO5 RPL10 PKN1 NAPA RBM12B INTS1 PRDX6
SYNCRIP DPF2 ACTC1 TF RAB1B ACTR2 CHD4 RAB35 ESR1 FARSB RPL29 RPL18 MRPL15 SPR GM2A SMARCA4 KRT18 NIPSNAP1 GTF3C6 AFDN SUB1 CCDC85C SYK DHCR24 STK38L
GSK3A DLD H2AX RBM42 AP2M1 PPP1CC KRT78 UTP23 MOB1A GABARAP IST1 MPP2 PRDX4 DNAJA4 EIF5A DDX39B HSPA6 IGKV1-5 SEC11A HCFC1 BSG ST13 XRCC5 PRDX1 POLR1B
PURA PTCD3 CEP250 ZCCHC8 TEX10 KRT80 AHNAK PRKCD SNRPE EPS15 GSTP1 AGO3 ZC3H4 MSN RPS19 HDAC1 SSR3 ARF1 VPS26A RBMX RAC2 ATP5ME AKAP8L TTC9C PLCD3
NUP93 OAT C1QBP CSNK2A1 SUMO3 UBA52 RANBP6 RPL4 RBM4 DNAJC13 SRSF8 RBM19 DHCR7 DPY30 CANX SRPRB RAB1A RPL13 KRT85 CLN6 SRSF6 MAPT PRKCSH SQSTM1 LCP1
DSG1 CFL1 GART SDF2L1 H2BC3 EPHX1 RSU1 KRT16 LDHA ALB CAVIN1 TMEM109 EXOSC2 AQR H3C15 CUL1 PPID PCCB XPO5 RTRAF NOC2L RNPS1 SLC25A21 LMNB1 GNB1L
PRPF4 UBR4 AMPD1 CAPZB ANXA7 PAICS PRKAR2A H4C6 EIF4A3 RAB39A GEMIN2 DOK1 JUP THEM6 WDR36 COX5A XRCC1 FLOT1 PGK1 CHTOP UBE2N IFIH1 PDCD5 ACACA RUVBL2
KLHL12 MCF2L CCDC9 PLOD1 APRT NDUFA9 CALR PDCD6 TIMMDC1 H2BC12 PSMA7 LMNA IMPDH2 PGAM5 TCP1 PSMB1 PNKD SEC22B DNAAF4 COPS5 EIF3A RFC3 PPP2R1A SRPRA DGAT2L7P
SEC24A MYL6B CAT SNRPD3 ALKBH7 HSPBP1 CHUK CDC5L SMAD6 SRPX EEF1D PRPF3 SLC3A2 RPF2 PCCA SLC25A12 COX17 AP1G1 RAB33B CHMP4B YWHAZ ASPH WDR45B HSDL2 ZCCHC3
PRKN ATP6V1G2 PACS1 TBK1 TUFM ACTR3 HEXIM1 RBM25 MTAP CD2AP CLPB ANKHD1 MDM2 RTCA PRKAA2 PIAS1 PRKAB1 RPS27A ATP1A1 RPS15 ARR3 SIK2 ACTBL2 PFKP RPL10A
PA2G4 MAP3K14 MAPK1 PRPF38B CWF19L1 SRRM1 ALG1 AP2B1 FOXK2 DGKE U2AF1 MRPS14 RPL22 RPS4X DOK7 HNRNPH3 CLINT1 WDR5 ITCH TIMM50 NOC4L ATG4B GTF2I ATG3 MAD2L1
ARPC4 NAPG YWHAB MRPS35 RPLP1 PPP2CB SPIN3 WDR77 KHDRBS1 RPS10 FN1 POLD2 RPL7L1 FMR1 PRPF19 HSPG2 FBXO22 ARSB H2BC13 GLG1 LYZ EXOSC10 RPL28 RALY SIRT7
SF3B5 YWHAQ EEF1A1 MRPL40 MARK3 JUN CSNK2B HRNR OBSL1 LARS1 TOX4 DYNLL1 PPP6C ELOC HP1BP3 H2AC21 EIF3F RPA1 GFAP POLR1E RPL30 ATP1B3 KRT31 CDCA4 ZC3H13
KHSRP SLC25A10 IGHG1 H2AC19 RAD23A

Gene list: RPL6
ribosomal protein L6. Ribosomes, the organelles that catalyze protein synthesis, consist of a small 40S subunit and a large 60S subunit. Together these subunits are composed of 4 RNA species and approximately 80 structurally distinct proteins. This gene encodes a ribosomal protein that is a component of the 60S subunit. The protein belongs to the L6E family of ribosomal proteins. It is located in the cytoplasm. The protein can bind specifically to domain C of the tax-responsive enhancer element of human T-cell leukemia virus type 1, and it has been suggested that the protein may participate in tax-mediated transactivation of transcription. As is typical for genes encoding ribosomal proteins, there are multiple processed pseudogenes of this gene dispersed through the genome. Two alternatively spliced transcript variants encoding the same protein have been found for this gene. [provided by RefSeq, Jul 2008] (NCBI Entrez Gene Database, 6128)
Link: http://www.ncbi.nlm.nih.gov/gene/6128
